microRNA set: angiotensin type I receptor activity (GO:0001596)
Species: Homo sapiens
Database: miEAA, GO Annotations indirect mature

microRNAs (5):
hsa-miR-34a-5p hsa-miR-410-3p hsa-miR-124-3p hsa-miR-26b-5p hsa-miR-155-5p
